Organism: Homo sapiens
Source: ChEA3 tissue library, all tissues
Content: genes co-expressed with the factor in samples of this tissue

Co-expressed genes (300):
SNX19P2, RPS6P12, RP11-347C18.4, RP11-40H19.1, AC024937.6, CTD-2021A8.2, CYP4F32P, GAS2, DMRTC1, RP5-1132H15.3, AC069063.2, HLA-DMB, ZFP3, TACR1, RP11-176H8.1, OR7E117P, ANKZF1, RP11-505K9.3, ADCK1, CYP4F60P, H3-3B, GUCY1B1, CH507-236L23.2, CH507-338C24.2, RPSAP6,
RP11-335E14.1, ARGFXP2, HLA-DOA, RP11-432N13.2, TEC, CELF2, TRAPPC11, GNG2, DUSP18, ACSF3, FTOP1, CDK4P1, CACNA1E, KB-226F1.4, RP11-60C6.5, RP11-723O4.3, RIMBP3B, SMYD4, CTBP2P6, ANKRD36, RP11-684B2.3, TRIM22, CYP4F25P, GGNBP2, SUPT20H,
PRMT2, TAS2R13, SCRT2, TAS2R6P, ZNF841, UBA7, FAM86C1P, TLR1, ABHD18, ZNF667, OPRL1, NLK, SSBP2, KLRF1, SUV39H1, SLC4A10, VEGFD, RP11-248C1.3, AC007326.1, FGF12, KLF7, MRPL35P3, RPRD1A, SMARCE1, KRTAP10-7,
SLC25A45, HCFC2, MYD88, MRTFB, ELMOD3, CD69, ZNF470, RP5-854E16.2, TGFBRAP1, CYTH4, KRTAP26-1, DMRTC1B, KRTAP12-3, CHMP1B, HLA-DRB3, ZNF549, LAT2, CTD-2021A8.3, RAB37, BMERB1, ZNF529, FXYD6, SYS1-DBNDD2, DCK, CD300LD,
RPL23AP36, OSBPL10, AP000347.2, NYAP2, CDC23, FES, DSEL, SYK, CXXC5, EIF4A1P10, ZNF23, ST8SIA4, ADGRG5, LAIR1, RP11-157L3.11, CMTM1, AC007326.9, RP11-73E6.2, CD244, CPLX3, ADHFE1, CXCR4, USF3, RP11-460G11.2, DDX11L5,
AC004951.5, GPR161, SH2D3C, RP11-196I18.3, ZBED6, KRABD2, CDH7, ANKRD26P4, HNRNPH2, IST1, ZNF726, ZNF790, TLR10, GOT2P2, SDHAP2, ZNF426, ZNF568, FGD3, GAPDHP55, PCDHB12, CLVS1, TMEM200A, KIAA0319, OAZ2, PPIEL,
RP1-228P16.7, ZNF827, MAP4K1, TIMM9P2, RPL23AP84, DGLUCY, CASP8, DENND1C, BNIP3P10, DGKA, RBM5, AC108448.2, CYTL1, NPIPB11, SHLD3, SLX4, GRIK2, RASGRP2, HLA-DMA, ZNF300P1, RPSAP16, RPL7P25, FCF1P6, RP11-430C7.2, ZNF816-ZNF321P,
CYP4F29P, AC000041.10, RP11-496H1.1, NAAA, SLA, CNR1, RBFOX1, ABTB3, KRTAP12-2, ICAM3, HLA-DRB1, PTGR3, BNIP3P42, RTN1, ZNF321P, DDX25, VSTM2A, MEI1, TUBB2BP1, RP3-461F17.1, PRSS30P, ANKRD44, SARAF, SEPTIN7P9, AC093142.2,
RP11-599B13.6, GPR12, SELL, RP11-603J24.7, PISD, MUTYH, MORF4L1P1, CDH8, RNFT1P3, KMT5B, MN1, ZNF300, RP11-339B21.8, CRMP1, VMA12, HERC3, ALDH8A1, P2RY8, TARS2, DOK5, RP11-481K16.2, CXorf65, LRP2BP, DDX5, ALKBH3,
TNFSF13, MKRN2, NLRC3, FTLP2, TRMT10B, AC072052.7, MMAA, HLA-DRB2, INPP5K, PRUNE1, CYP4F35P, ARFRP1, RPS3AP9, RUFY2, FAM86HP, TRBV27, RAB24, UBQLN2, TUBB3, AC126365.1, RP11-156P1.2, PLET1, RP11-468O2.1, RUFY3, RPL5P35,
ANKRD46, HMGB1P13, INSYN2A, RPL9P2, RIC3, NCF4, PIK3IP1, GDAP1L1, RP11-15B24.5, PPEF1, FLI1, MBOAT4, OGA, FAM111A, RP11-1415C14.3, RP11-1012A1.4, ZNF611, C16orf54, NUDT3, FEZ1, NELL1, PTPN6, POLR2J2, AP000344.4, RP11-136I14.3,
TAF7, RP11-14I17.1, ZNF250, USP46, UVSSA, TSC22D3, STK32A, PIGM, EXOC3L2, WASHC2FP, GVINP1, PPT2, FAHD2CP, DUX4L50, ZNF550, SIRT4, CD74, SAMD3, RPS15AP36, RPL7P21, LONP2, GMFG, AC092580.1, TUBB2B, MAP3K1

Transcription factor: ZNF671 (zinc finger protein 671)
